Organism: Homo sapiens
Source: Harmonizome dataset DepMap CRISPR Gene Dependency
Set type: cell line
Association: gene-cell line associations by sensitivity of cell line to gene knockdown
Measurement: relative cell proliferation

Genes (377):
TNFRSF11B, FER1L6, ENPP2, TWIST1, LDAH, ZNF572, SACK1A, ZHX1, KLHL38, TATDN1, HAS2, YES1, DEPTOR, OR5W2, ANXA13, VPS13A, OR4C15, INSIG1, PITPNB, TMEM126A, ANKRD2, GNPAT, CCDC158, OR2H1, OR13C3,
TYW2, MTSS1, CCN3, NETO2, SAMD12, DEFB135, KCNIP2, TRIM49D1, OR1N1, FBXL12, MAD1L1, OR4K17, OR8K5, OR10AG1, ATAD3A, AKT1, OR1L6, TRIB1, ATAD2, OR7D4, OR2T12, STOML2, MT1A, RMDN3, OR10G8,
SERPINB9, COLEC10, RNF139, NDUFA7, ATAD3B, RBM26, MSMO1, CFC1B, OR5B17, DMAC2, OR1E1, TMA7, OR5M11, ACTR3C, SNX13, MUL1, MCAT, OR2T6, OR5T2, BZW2, PQBP1, LCE2D, AGPS, OR5F1, ZFYVE27,
OR4B1, RPS6KB1, CCND2, SKI, OR2J3, OR51E1, SMAD4, LCOR, MARCHF6, OR5M3, OR10H4, OR5M10, FAR1, DPCD, NKX2-3, NOD2, PYROXD2, ARHGEF16, YIPF5, CHD5, SLC68A1, RBM5, OR52A5, GBE1, DNAJC30,
NDUFA12, MTERF4, OR1I1, SEMA4G, RNASEL, VDAC2, NME6, GSAP, ECSIT, OR8U1, DEFB131A, WASHC5, SLC39A9, NDUFS4, RFTN1, OR1J2, PLCE1, FGF8, OR1L3, OR1J4, ZDHHC11, GTPBP10, TOP2B, CRTAC1, FBXL5,
ANXA8, LMBR1L, PREPL, UBE2J2, CYFIP1, OR8D4, PRKAR1A, CHD2, RBFA, ZSWIM8, PABPC4, OR52W1, LAMTOR1, RBFOX2, OR1A2, PLN, FBXW10B, OR2B6, OR5A2, MTA1, DLX3, GTPBP8, UBL4B, SQLE, MTO1,
MRPL42, CIMIP2A, MAPKAP1, BRPF1, MTIF2, OR52K1, AARD, WDR59, SLC25A46, SPOP, GLT1D1, OR10J1, BAZ1B, NRDC, PWWP2A, GFM2, PDE1C, REXO2, RSPO1, ACAD9, MRPS33, ASIC1, DOT1L, RBIS, DRG2,
IFT122, POSTN, GPR149, NDUFS6, ZNF675, HOATZ, ARL6IP6, BMP10, UBN2, NUP210, COQ3, BCO2, OR51M1, CHRFAM7A, FAM187B, MRPL22, SEPTIN10, COQ5, MLLT6, PARL, DDX19A, CDH23, TFB1M, FFAR2, HTR3B,
TRIM43, EIF4H, NEK8, SLC16A12, MIEF1, GATC, METAP1D, CPN1, MRPL52, GATB, SBSN, MTFMT, PTPN9, OR2C3, STRN, HIVEP3, GHITM, PEX7, OR2B3, KLHL7, ZNG1A, ODAPH, STYXL1, POC1A, PTPN4,
LDLR, TMSB15A, CIMAP3, ZNF793, MT1X, ZNF567, KRTAP10-1, ZMPSTE24, HOGA1, KCNH4, ATP1B3, NDUFA3, TIMMDC1, MTG1, DMTF1, OR51A7, RHOG, TIMM17A, OR51D1, GRAMD1A, SFXN3, ZNF585A, IL36B, CAPN13, STX8,
ZSWIM4, TMEM242, TMEM126B, POLR2M, OR2L2, HCCS, KRT86, ZNF425, STK4, TAL1, EXT1, ACVR2A, TNFSF11, GOLT1B, RAB3GAP1, PCDHGA1, MRPL51, CDIN1, MRPL11, NDUFB5, NOSIP, DDX28, TTLL7, ABCC11, THRAP3,
NDUFS7, NARS2, TMEM61, MYPOP, RAB3GAP2, GOLGA7B, MRM3, NDUFA9, OR10C1, PDZD7, AMN, ABCC12, MIMS1, OR10A7, OR2W1, IFT46, LARP7, ENTPD7, ACAT1, USP24, MRPS17, CDK5, CAMK1, YTHDC2, KMT2B,
FOXRED1, PTDSS1, BTRC, OR2B2, MACROH2A2, LUC7L2, RNF128, HVCN1, MTIF3, SLC30A9, PITX3, COX14, CD22, LRP1B, RTN4IP1, METTL8, MPHOSPH9, TBC1D31, AURKAIP1, TMEM132E, TRNAU1AP, MAB21L1, HPCAL4, UBE4A, OSBPL1A,
TUFM, RICTOR, KRT72, RETREG3, AVPI1, DHX57, OR52A1, FOXK1, VNN1, IL36R, RRAGC, DYDC1, ELAVL1, PSD, SPINK2, NUBPL, ATMIN, IL18R1, OR4N2, OR10G9, DNAI3, PPIAL4G, CUEDC2, MRPS15, MAG,
ZNF529, SLC7A9, CDS2, TXN2, FBXO25, GCSAML, SLC25A5, CLDN3, CLEC18A, ANKRD31, GRM7, MRPL30, OR2S2, TRIM72, METTL27, ATP5MK, MRPL47, MRM2, SEPTIN3, PEDS1, SLC25A26, RAD51AP2, OR10H5, FASTKD5, ZNF571,
SRD5A3, BLCAP

Gene set: HGC27
Link: https://depmap.org/portal/cell_line/ACH-000847
